# SETDB1 19884255 CHIPSEQ MESC MOUSE

Organism: Mus musculus (genes given as human orthologs)
Source: ChEA3, literature ChIP-seq library
Content: genes bound by the factor in one published ChIP-seq study

Putative targets (1655):
AAK1, AANAT, AATF, ABCB10, ABCB8, ABCC10, ABHD6, ABHD8, ABL1, ABLIM1, ABLIM2, ABR, ABTB3, ACAA2, ACAD8, ACADM, ACADS, ACBD5, ACBD7, ACOT1, ACOT2, ACOT7, ACSS2, ACTN1, ACTR10,
ACTR2, ACTR8, ACVR1B, ACVRL1, ADAMTS10, ADAMTS19, ADAP1, ADAT1, ADCY3, ADCY4, ADCY8, ADGRB1, ADGRB2, ADGRG6, ADK, AEBP2, AFMID, AGAP2, AGAP3, AGER, AGK, AGL, AGPAT2, AGPAT4, AGRP,
AHDC1, AHNAK, AHSA1, AIMP1, AIRE, AJUBA, AKAP1, AKAP12, AKTIP, ALCAM, ALDH1A2, ALDH2, ALDOA, ALDOC, ALG10B, ALG13, ALG2, ALMS1, ALOX15, ALX3, ALYREF, AMMECR1, AMPD3, ANAPC11, ANK1,
ANK3, ANKFY1, ANKMY1, ANKRD24, ANKRD28, ANKRD40, ANKRD42, ANLN, ANP32B, ANP32E, AOC2, AOC3, AOX1, AP3M1, APAF1, APLP1, APOBEC1, APOC2, APOC4, APOLD1, APP, AQP12A, AQP2, AQP7, ARAP3,
ARFGEF1, ARHGAP27, ARHGEF16, ARHGEF19, ARHGEF2, ARHGEF4, ARID1B, ARID5A, ARID5B, ARL5C, ARL6IP1, ARL8A, ARMC10, ARMCX1, ARPC2, ARPC4, ARPC5, ARRDC3, ARTN, ARV1, ASB10, ASB16, ASPHD2, ASS1, ASTN2,
ASXL2, ATCAY, ATE1, ATF2, ATF4, ATF5, ATF6B, ATG5, ATG9A, ATG9B, ATL1, ATOX1, ATP13A2, ATP5F1D, ATP5IF1, ATP5MC3, ATP5PB, ATP6AP2, ATP6V0D1, ATP6V0E2, ATP9A, B3GAT2, B3GNT7, B4GALNT1, BAD,
BAG3, BAHD1, BAK1, BARD1, BARX2, BAZ2A, BCAS2, BCKDK, BCL11A, BCL11B, BCL2L1, BCL7A, BHLHE40, BIN1, BIRC5, BLCAP, BMI1, BMPER, BMPR2, BNIP3, BNIP3L, BOLA2, BOLL, BPGM, BRCA2,
BRD8, BRIP1, BRPF3, BSX, BTBD9, BTN1A1, BUD23, C12orf57, C1R, C5AR1, CAB39L, CABLES2, CABP1, CACNA1D, CALCOCO1, CALM3, CAP1, CAPG, CAPN10, CAPN12, CAPN5, CARD10, CASTOR3P, CAT, CATSPER2,
CBARP, CBL, CBLN1, CBLN3, CBLN4, CBR3, CBX5, CBX6, CBX7, CCBE1, CCDC117, CCDC43, CCDC9, CCDC97, CCIN, CCN1, CCNC, CCND3, CCNI, CCNK, CCNO, CCR8, CCT5, CD151, CD164L2,
CD248, CD46, CD47, CD52, CD9, CD99L2, CDC25B, CDC42EP4, CDK12, CDK13, CDK14, CDK5R1, CDK5RAP3, CDKL3, CDKN1A, CDS1, CDYL2, CEBPA, CEBPB, CELSR2, CENPA, CENPB, CEP112, CEP89, CEP95,
CETN3, CFAP100, CFL1, CGGBP1, CHAF1A, CHCHD5, CHCHD7, CHD2, CHD3, CHD5, CHD9, CHKA, CHMP1A, CHRM4, CHRNB2, CHRND, CHST12, CHST7, CHST8, CHTF18, CIC, CIDEB, CIT, CKB, CKLF,
CLCF1, CLCN6, CLDN11, CLDN7, CLEC12A, CLEC18A, CMAS, CMKLR1, CMTM8, CNIH3, CNIH4, CNN2, CNOT12, COASY, COBL, COBLL1, COL11A2, COL1A1, COLEC12, COMMD3, COMMD6, COMMD9, COMTD1, COP1, COPS5,
COQ10A, CORT, COX6B2, COX7A2L, COXFA4L2, CRCP, CRCT1, CRELD1, CRIP1, CRIP3, CRIPTO, CRYBB3, CRYGA, CSNK1G1, CSNK2A1, CSNK2B, CSPP1, CSTB, CSTF2T, CTNNAL1, CTNNB1, CTR9, CTSF, CTSW, CTXN1,
CUL7, CWC27, CXXC1, CYBA, CYCS, CYFIP2, CYTH3, DAAM1, DAB1, DACT2, DAP3, DAZAP1, DBI, DBNDD1, DBP, DBX1, DCAF12, DCAF13, DCTN2, DCTN6, DCUN1D4, DCXR, DDAH1, DDIT3, DDX25,
DDX4, DDX5, DDX50, DEDD2, DEF6, DENND2C, DENR, DEPDC1B, DET1, DFFB, DGCR2, DGKA, DGKE, DHH, DHPS, DHRS4, DHX15, DHX35, DIDO1, DIP2C, DIS3, DISP3, DKK4, DLG1, DLL4,
DLX3, DLX5, DMAC2L, DMBX1, DMPK, DMRTA2, DMTN, DNAJB3P, DNAJB4, DNAJC12, DNAJC30, DNAJC8, DNAJC9, DNMT3A, DNMT3L, DOC2B, DOCK1, DOT1L, DPEP1, DPEP3, DPF1, DPY19L3, DPYSL2, DPYSL5, DRC4,
DRG1, DROSHA, DSCAML1, DSE, DTX4, DTYMK, DUSP1, DUSP23, DUT, DUX4, DVL2, DYNC1H1, DYNC1I2, DYNC1LI2, DYNC2H1, DYNLT3, DYRK1A, DYRK1B, DYSF, E2F2, E2F3, EBF2, EBF4, ECHDC3, EDC3,
EDEM1, EDN1, EDNRB, EFEMP2, EFNA1, EFNA3, EFNA4, EFNB1, EGLN2, EGR1, EHMT1, EHMT2, EIF1, EIF2AK1, EIF2AK3, EIF2B1, EIF3A, EIF3C, EIF3D, EIF3H, EIF3M, EIF4A3, EIF4E, EIF4EBP2, EIF5A,
EIF5A2, ELAVL3, ELL2, ELOVL6, EMC3, ENO3, ENTPD4, EPAS1, EPB41L1, EPB41L3, EPCAM, EPHA10, EPHA7, EPN1, EPOR, EPPK1, EPS8, ERGIC2, ERI1, ERN1, ERP29, ESF1, ESRRA, ETAA1, ETS2,
EXOSC4, EXT2, EYA4, EZH1, F2R, FADS6, FAM117B, FANCD2, FANCM, FASN, FBLN1, FBXL12, FBXL13, FBXL15, FBXL18, FBXL4, FBXL8, FBXO15, FBXO30, FBXO31, FBXO42, FBXO46, FBXO6, FBXO7, FBXW2,
FCHO1, FDXR, FEM1A, FGD6, FGF1, FGF12, FGF21, FGF4, FGF6, FHL3, FKBP10, FKBP3, FKBP8, FKRP, FLAD1, FLNA, FLNC, FMNL1, FMNL2, FNDC3A, FNTB, FOXC2, FOXD1, FOXJ1, FOXL1,
FOXN4, FOXO6, FOXP4, FOXQ1, FOXR1, FPGS, FRS2, FSIP1, FUBP1, FUS, FUT1, FXYD3, GAB1, GABBR1, GABRA4, GADD45B, GALNT6, GALP, GALT, GAMT, GANAB, GAPDH, GART, GAS2L1, GATA2,
GCA, GCAT, GCNT1, GCOM1, GDF11, GDF3, GEM, GEMIN2, GEMIN7, GFM2, GFOD2, GFRA1, GGA1, GGNBP1, GGT7, GJB2, GLB1, GLDC, GLDN, GLRX, GLRX3, GLS, GLT1D1, GLUD1, GMFB,
GMPPA, GNA15, GNAI3, GNAL, GNAS, GNB2, GNG4, GNL2, GNPDA2, GOLGA7, GOLM1, GPA33, GPAA1, GPANK1, GPBP1, GPC2, GPC6, GPHN, GPR137, GPR146, GPR153, GPR157, GPR162, GPR180, GPR3,
GPR45, GPR84, GPSM3, GPX3, GRAMD1A, GRHL3, GRIN2D, GRK6, GRN, GRP, GRTP1, GSC, GSG1, GSG1L, GSTO1, GSTZ1, GTF2H2, GTF2H3, GTF2I, GTF2IRD2, GTF3C5, GTPBP2, GUCY1A2, GUK1, GUSB,
H2AJ, H2AX, H2AZ1, H3C2, H3C6, H4C1, H4C16, H4C2, HACD1, HACL2, HCFC1R1, HDAC7, HDGF, HDHD3, HELZ, HEMK2, HES1, HES5, HEXIM2, HIPK4, HLCS, HM13, HMG20B, HMGA1, HMGB1,
HMGN1, HMGN3, HMX2, HNRNPA1, HNRNPH1, HORMAD2, HOXA1, HOXA5, HOXA6, HOXB1, HOXC10, HOXC12, HOXD1, HOXD10, HOXD13, HR, HRC, HRH3, HS3ST5, HSBP1, HSD17B1, HSD17B14, HSD17B2, HSF4, HSPB1,
HSPB6, HSPD1, HSPE1, HYOU1, ICAM4, ICAM5, ID1, ID2, ID3, ID4, IER5L, IFITM1, IFITM2, IFITM5, IFT27, IFT38, IFT57, IGF1R, IGFBP3, IGSF21, IGSF9, IL10, IL12B, IL18, IL22RA1,
ILK, IMPACT, ING5, INO80B, INPP5F, INSL3, INSM1, INTS4, INTS5, IPO9, IPPK, IQCE, IQGAP3, IREB2, IRS2, IRX3, IRX4, ISL2, ITGA6, ITGA7, ITGB1, ITPKA, ITPRID2, IZUMO1R, JADE1,
JAK3, JAM2, JOSD2, JPH4, KAT7, KAZALD1, KCNC4, KCNE1, KCNG1, KCNH5, KCNJ10, KCNJ4, KCNK13, KCNK6, KCNQ5, KCNV2, KCTD10, KCTD12, KCTD15, KCTD17, KCTD8, KDELR3, KDM3A, KDM3B, KEAP1,
KHDRBS2, KIF14, KIF1C, KIF20A, KIF21A, KIF26A, KIF5A, KIF5C, KIFC3, KLF4, KLF9, KLHL22, KLHL28, KLHL9, KLK15, KMT2C, KPNA2, KREMEN2, KRTCAP2, KRTDAP, L2HGDH, LAMA4, LAMB2, LAMC3, LAT,
LBR, LCAT, LCE5A, LCK, LCORL, LDB1, LDLR, LDLRAP1, LEMD1, LHFPL3, LHX1, LHX3, LHX9, LIMK1, LIPA, LIPE, LMBR1, LMBRD1, LMNA, LMTK2, LMX1B, LNX2, LONP1, LOXL1, LRFN3,
LRRC10, LRRC2, LRRC23, LRRC47, LRRC61, LRRC8D, LRRTM3, LSM8, LST1, LTA4H, LTB4R, LTB4R2, LYPLA2, LYRM7, MAD2L1, MAD2L2, MAFB, MAN2A2, MANBAL, MAOA, MAP1LC3B, MAP2K3, MAP2K7, MAP3K12, MAP4K2,
MAP4K5, MAP7D1, MAPDA, MAPK11, MAPK7, MAPKAPK2, MAPT, MARK2, MARS1, MASP2, MAST2, MAZ, MBD6, MBP, MCAM, MCAT, MCCC2, MCM2, MCM9, MCPH1, MCRS1, MCTS2, MDC1, MDFI, MDK,
MED18, MED26, MED30, MED6, MEGF9, MEIG1, MEPCE, MEST, METTL27, METTL3, METTL4, MEX3D, MFAP2, MFAP3L, MFSD8, MGAT3, MICAL1, MIF4GD, MITF, MLF2, MLLT1, MLLT6, MLPH, MLXIPL, MMP15,
MNS1, MNX1, MOAP1, MOB3C, MOCS1, MOGAT2, MOV10, MRO, MRPL34, MRPL55, MRPS6, MSI1, MSI2, MSLN, MST1R, MT2A, MTAP, MTHFD2, MTHFR, MTMR12, MTMR2, MTR, MTSS1, MUS81, MYBL2,
MYC, MYCN, MYG1, MYO1C, MYO1E, N4BP2, NAA16, NACC1, NAGS, NANOG, NANOS1, NAP1L5, NCAM2, NCDN, NCOA3, NCOR2, NDUFA6, NDUFS7, NECAB2, NECTIN2, NEFM, NEGR1, NEK3, NEK6, NETO2,
NEURL1, NF2, NFAM1, NFATC1, NFATC2, NFKB1, NFKBIA, NFRKB, NFXL1, NHERF4, NHLRC1, NID2, NIFK, NIN, NIPBL, NKIRAS2, NNAT, NOL3, NPB, NPEPPS, NPFF, NR0B1, NR0B2, NR2F6, NR3C1,
NRBF2, NRBP1, NSD1, NSUN2, NSUN5, NT5DC1, NTN3, NUAK1, NUDT8, NUDT9, NUP107, NUP210, NUP62, NUPR1, OASL, OAZ1, ODAD4, OGDHL, OLFM1, OLFML3, OLIG2, ONECUT1, OPA1, OPALIN, OPLAH,
OPRK1, ORAI1, ORC2, OSBP, OSBPL5, OSR2, OTOP3, OTOS, OTX1, OTX2, OVOL1, OVOL2, OXCT1, OXR1, P2RY6, P3H3, PABPC4, PABPN1, PADI3, PADI4, PADI6, PAIP1, PAK5, PANK4, PANX1,
PAPOLB, PAQR4, PAQR6, PAQR8, PARD6B, PARP14, PAX7, PBX2, PBX3, PCDH8, PCDH9, PCDHGA10, PCDHGA11, PCDHGA2, PCDHGA3, PCDHGA5, PCDHGA8, PCDHGB4, PCDHGB5, PCDHGB6, PCDHGB7, PCOLCE2, PCSK9, PDCD6IP, PDCD7,
PDCL, PDE4A, PDE6A, PDE9A, PDGFB, PDIA3, PDIK1L, PDLIM1, PDLIM7, PDRG1, PDS5B, PDZD4, PEBP1, PEG3, PELP1, PEX10, PEX2, PEX26, PFDN6, PFKP, PFN1, PFN4, PGC, PGD, PGM2L1,
PGS1, PHF21A, PHF21B, PHOX2A, PI4KA, PIAS3, PIDD1, PIGS, PIK3C3, PIK3CD, PIK3R1, PIP4K2B, PIP4K2C, PIP5K1C, PJA1, PKD2, PKD2L2, PLA2G1B, PLA2G5, PLAG1, PLAUR, PLCXD1, PLEKHA4, PLEKHF1, PLEKHG1,
PLOD2, PLP2, PLRG1, PLSCR3, PLSCR4, PLVAP, PLXND1, PMM2, PNPLA1, PNPLA5, PODXL2, POFUT3, POGK, POLD3, POLDIP2, POLDIP3, POLE4, POLL, POLM, POLN, POLR1D, POLR1H, POLR2E, POLR3F, POLR3G,
POMT2, PON2, PPAN, PPFIBP2, PPM1A, PPM1H, PPP1R12A, PPP1R15B, PPP1R1B, PPP1R2, PPP1R9A, PPP4C, PPP4R2, PRDM2, PRKAB2, PRKAG2, PRKCA, PRKCH, PRKCSH, PRKCZ, PRKRIP1, PRKX, PRMT5, PRMT6, PRMT8,
PROZ, PRPF6, PRR3, PRRC2A, PRRT3, PSD, PSEN1, PSMB10, PSMB5, PSMB6, PSMB9, PSMC3, PSMC6, PSMD6, PTCH1, PTGER2, PTGES2, PTGES3, PTOV1, PTPN13, PTPN14, PTPN18, PTPN6, PTPN9, PTPRG,
PTPRS, PTS, PUS3, PWWP2B, PYM1, QTRT1, RAB19, RAB25, RAB32, RAB3IL1, RAB40B, RAB4B, RAB5B, RABGEF1, RAD50, RAD52, RAD9A, RAI14, RALGPS2, RANBP1, RAP1B, RAP1GDS1, RAPGEF3, RARG, RARRES2,
RASA1, RASGRF1, RASGRP1, RASIP1, RASSF3, RAVER2, RAX, RBBP4, RBBP5, RBBP7, RBM24, RBM8A, RCAN2, RCAN3, RCBTB1, RCN3, RDX, REEP4, RELA, RFC5, RFWD3, RFX3, RFXAP, RGL2, RGL3,
RGMA, RHOB, RHOD, RHOU, RIN3, RIPK3, RNASEH2B, RNF103, RNF167, RNF168, RNF17, RNFT2, RNPEPL1, RPA3, RPF1, RPH3A, RPL10A, RPL21, RPL37, RPLP2, RPP38, RPRM, RPS14, RPS15, RPS15A,
RPS16, RPS17, RPS19BP1, RPS29, RPS6KA4, RPUSD1, RRAD, RRN3, RSAD1, RTKN2, RTN4, RTN4RL2, RUNX1T1, RYK, S100A1, S1PR4, SAA1, SAC3D1, SALL1, SALL3, SAMD10, SAP18, SAPCD1, SCAF11, SCAMP2,
SCARB1, SCFD1, SCG3, SCN1B, SCUBE3, SCYL3, SDC4, SDCBP2, SDF2L1, SDHAF3, SEC14L1, SEC22A, SEC22C, SEC23A, SEC23IP, SEC61B, SEC63, SEMA3F, SEMA4D, SEMA6A, SEPHS2, SERPING1, SESN2, SETD3, SETD6,
SETDB2, SFRP1, SFXN1, SFXN3, SGTA, SH2B1, SH2B3, SH3BGRL3, SH3GL1, SH3PXD2A, SH3RF3, SHANK3, SHCBP1, SHISA5, SHMT1, SHMT2, SHROOM3, SIGIRR, SIM1, SIPA1, SIRT1, SIRT6, SIX2, SKI, SLC12A2,
SLC12A4, SLC16A11, SLC16A13, SLC16A14, SLC16A3, SLC16A6, SLC16A8, SLC1A3, SLC20A1, SLC22A13, SLC25A11, SLC25A19, SLC25A25, SLC25A32, SLC25A33, SLC26A5, SLC29A2, SLC2A3, SLC35A2, SLC35B2, SLC35B3, SLC37A3, SLC38A2, SLC39A10, SLC44A5,
SLC5A3, SLC5A5, SLC6A6, SLC71A2, SLC7A6, SLC7A9, SLC8B1, SLC9D1, SLCO2A1, SLCO2B1, SLK, SLX1B, SMAD5, SMAD6, SMAD7, SMAP1, SMARCA5, SMARCAD1, SMARCD1, SMCHD1, SMG5, SMPD4, SMTNL1, SMYD3, SNAI1,
SNAP23, SNAP29, SNAPC2, SNF8, SNRNP70, SNRPB2, SNX18, SNX24, SNX3, SOCS2, SOCS7, SON, SOX2, SOX30, SOX4, SOX6, SP4, SPCS3, SPEG, SPG7, SPO11, SPOP, SPRED2, SPRY1, SPRY2,
SRD5A1, SRD5A3, SRGAP3, SRM, SRP9, SRRM2, SRRT, SRSF2, SRXN1, SSH1, SSR1, SSTR3, SSX2IP, ST3GAL4, ST6GALNAC2, ST8SIA1, STAG3, STAMBP, STEAP3, STK17B, STK31, STK39, STK40, STMN1, STMN2,
STRN4, STX16, STX5, STXBP1, STYXL2, SULF1, SUMF2, SUMO2, SUMO3, SUPT3H, SUPT4H1, SURF6, SUSD2, SUSD4, SUSD5, SVIL, SYNCRIP, SYNE2, SYNGR1, SYNGR2, SYNPO, SYP, SYPL2, SYT17, SYTL1,
TAB1, TADA2A, TADA3, TAF1C, TAF6, TAF8, TANC2, TAP1, TARBP2, TBKBP1, TBL1X, TBX2, TBX3, TBX5, TCEA2, TCEA3, TCFL5, TCHP, TCL1A, TEAD4, TEC, TESC, TEX12, TEX19, TEX264,
TGDS, TGOLN2, TGS1, THAP3, THNSL1, THOC6, THRA, THTPA, THYN1, TIAL1, TICAM1, TIE1, TIMM10, TINF2, TIPARP, TIPE1, TIPE2, TJP3, TK1, TK2, TLE3, TLE4, TLX2, TLX3, TM6SF2,
TM7SF3, TM9SF2, TM9SF3, TMED9, TMEM121B, TMEM147, TMEM14A, TMEM158, TMEM168, TMEM186, TMEM237, TMEM40, TMEM53, TMEM54, TMEM59, TMEM63A, TMEM64, TMEM68, TMEM79, TMEM88, TMTC2, TMTC4, TMUB1, TNFRSF12A, TNFRSF1A,
TNFRSF25, TNFSF13B, TNK2, TNNC2, TNNI3, TNRC6B, TNS2, TNS3, TOR1AIP1, TOR1B, TOX3, TPBG, TPK1, TRADD, TRAF1, TRAF4, TRAM1, TREX1, TRIM10, TRIM15, TRIM24, TRIM28, TRIM29, TRIM33, TRIM44,
TRIM46, TRIM52, TRIM6, TRIM62, TRIM72, TRIP4, TRMT1, TRMT2A, TRPM4, TRPM7, TSC22D1, TSC22D4, TSLIG1, TSPAN2, TSPAN4, TSPYL5, TSSK1A, TTC13, TTC24, TTF2, TTYH3, TUBA8, TUBB2B, TUBB4B, TUFM,
TUSC1, TXNDC17, TYK2, TYRO3, UBAC1, UBB, UBC, UBE2B, UBE2E2, UBE2L3, UBE3B, UBE3C, UBL5, UBP1, UBXN2A, UCHL3, UCK2, UGCG, UMOD, UNC13A, UNC13D, UNC5D, UPK2, USH1G, USP12,
USP22, USP29, USP48, USP7, USP9X, UTP11, VARS2, VAT1, VAX2, VDAC1, VDAC3, VDR, VEZT, VGF, VKORC1L1, VPS16, VPS41, VPS4A, VTCN1, WBP1, WBP11, WBP2, WDR18, WDR38, WDR41,
WDR46, WDR54, WDR74, WDR77, WDSUB1, WFDC1, WFIKKN1, WNK1, WNK4, WNT10B, WNT6, WNT7B, WTIP, XKR5, XRCC1, XRN1, YEATS4, YRDC, YTHDF2, YWHAE, YWHAQ, YWHAZ, ZBTB12, ZBTB14, ZBTB2,
ZBTB34, ZBTB44, ZBTB7A, ZBTB7B, ZC3H12A, ZC3H7A, ZC3H8, ZC3HAV1L, ZCCHC3, ZCWPW1, ZDHHC18, ZDHHC19, ZDHHC5, ZFHX2, ZFYVE16, ZIC2, ZIC5, ZMAT3, ZMYND8, ZNF106, ZNF280D, ZNF318, ZNHIT3, ZNRF4, ZPBP,
ZPBP2, ZSCAN10, ZSWIM1, ZSWIM5, ZYX
